extraskeletal myxoid chondrosarcoma
Danio rerio, Alliance of Genome Resources disease annotations

A chondrosarcoma that is located in exclusively soft tissue and that is characterized by the presence of chondroblast-like cells in a myxoid stroma and a multinodular growth pattern.

Identifier: DOID:4549
Synonyms: EMC; extraosseous chondrosarcoma; myxoid extraosseous chondrosarcoma; TAF15-RELATED CONDITION
Parent terms: is a chondrosarcoma
Evidence codes: IEA electronic annotation

Associated genes (1):
- nr4a3 (nuclear receptor subfamily 4, group A, member 3): implicated via orthology, IEA based on NR4A3 (Hsa)
